# Surface ectoderm cell, Skin

Organism: Homo sapiens
Source: CellMarker 2.0
Tissue: Skin
Condition: normal

Marker genes (3):
- HAND1 (heart and neural crest derivatives expressed 1): experiment (PMID 32494013)
- TFAP2A (transcription factor AP-2 alpha): experiment (PMID 32494013)
- WNT6 (Wnt family member 6): experiment (PMID 32494013)

Cell Ontology: CL:0000114
Papers: Hair-bearing human skin generated entirely from pluripotent stem cells. Nature 2020 (PMID 32494013)
